Syndactyly of fingers
Homo sapiens, Enrichr library DisGeNET

Set type: genes associated with a disease
Resource: https://www.disgenet.org

Genes (72):
HDAC4, IFT43, FGFR3, TWIST1, FLNB, PTDSS1, PNPLA6, OFD1, TP63, GRIP1, SPECC1L, RIPK4, GPC4, FGD1, CHRNG, BHLHA9, NOG, GJA1, FGFR2, ERF, RBPJ, CKAP2L, PIK3CA, PTEN, DLX5,
CDH3, IFT122, ARHGAP31, FREM2, NECTIN1, CTNND1, SEM1, EOGT, RAB23, MEGF8, WNT10B, FERMT1, RB1, VPS13B, NOTCH1, GLI3, IRF6, RPL10, IFT52, COL7A1, LMBR1, SMOC1, AKT1, DLX6, SHH,
FLI1, WDR35, DOCK6, APC, BCOR, FRAS1, SMO, CDH1, KIF7, DHODH, DLL4, EFNB1, WDR19, FGFR1, NAA10, LRP4, TCTN3, HOXD13, PHGDH, PORCN, GPC3, BTRC
